Disease: hypohidrotic ectodermal dysplasia
Species: Homo sapiens
Database: GenCC gene-disease validity submissions
Identifier: MONDO:0016535

Genes (2):
- EDAR (ectodysplasin A receptor): strong (semidominant, PanelApp Australia) PMID:10431241 PMID:16435307
- EDARADD (EDAR associated via death domain): strong (semidominant, PanelApp Australia) PMID:11780064 PMID:17354266
